Organism: Homo sapiens
Source: DSigDB
Evidence: approved drug, PubChem bioassay activity

Targets (12):
- ADAM10 (ADAM metallopeptidase domain 10)
- AR (androgen receptor): Potency 11.1058 uM; Ratio Potency (uM) 11.9918 uM; Potency 16.9301 uM
- ATXN2 (ataxin 2): Potency 31.6228 uM
- CACNA1H (calcium voltage-gated channel subunit alpha1 H)
- CYP19A1 (cytochrome P450 family 19 subfamily A member 1): Potency 29.8493 uM; Potency 31.0433 uM
- CYP3A4 (cytochrome P450 family 3 subfamily A member 4): Potency 3.9811 uM
- KCNH2 (potassium voltage-gated channel subfamily H member 2): Potency 35.4813 uM
- NFE2L2 (NFE2 like bZIP transcription factor 2): Potency 42.1632 uM
- NR1H4 (nuclear receptor subfamily 1 group H member 4): Potency 44.6684 uM
- PLCG1 (phospholipase C gamma 1)
- RXRA (retinoid X receptor alpha): Potency 22.3872 uM
- TDP1 (tyrosyl-DNA phosphodiesterase 1): Potency 14.9631 uM

Compound: Saquinavir mesylate
